RIOK2 (RIO kinase 2)
Homo sapiens, KEA3, HIPPIE library

Content: binding partners from HIPPIE

Interacting proteins (262):
ABCF1, ACACA, ACACB, ACTBL2, AIMP2, ALYREF, AP3S1, APP, ARHGEF7, ATAD3A, ATXN2L, BAG2, BEND3, BYSL, C1orf35, CAD, CAPRIN1, CCDC6, CCT2, CCT3, CCT4, CCT5, CCT6A, CCT7, CCT8,
CORO1C, CPAP, CSNK1A1, CSNK2A1, DAP3, DARS1, DCD, DDX21, DDX3X, DDX5, DDX50, DDX6, DHX9, DIMT1, DNAJA1, DRG1, EEF1G, EEF2, EFTUD2, EGFR, EGLN3, EIF2S1, EIF2S2, EIF2S3, EIF3A,
EIF3B, EIF3C, EIF3D, EIF3E, EIF3H, EIF3I, EIF3L, EPRS1, EWSR1, EXOSC9, FAU, FUS, G3BP1, G3BP2, GFAP, GIT1, GNA12, GRK2, H1-10, H1-2, H1-3, HBP1, HECTD1, HMGB2, HMGN2,
HNRNPA0, HNRNPA2B1, HNRNPAB, HNRNPD, HNRNPF, HNRNPH3, HNRNPK, HNRNPL, HNRNPM, HNRNPR, HNRNPU, HP1BP3, HSPA2, HSPA5, HSPA8, HSPA9, HSPD1, HSPH1, IARS1, IGF2BP1, ILF2, ILF3, IRS4, KRT90P, LARP1,
LARS1, LRRC59, LSM12, LTV1, LYZ, MARS1, MATR3, MCCC1, MCCC2, MRPS17, MRPS22, MRPS23, MRPS27, MRPS28, MRPS31, MRPS34, MRPS7, MRPS9, MYBBP1A, MYH9, MYL6, NAP1L1, NEFH, NHERF1, NPM1,
NUCLEOLIN, NUFIP2, NUP188, NUP98, PABPC1, PABPC1P2, PAK1, PAK2, PARP1, PC, PGAM5, PKM, PM20D2, POLDIP3, PPP2CA, PPP2R1A, PPP2R2A, PRDX1, PRKDC, PRPF19, PRSS3, PSMA6, PSMB5, PSMC5, PSMC6,
PSMD1, PSMD2, PSMD3, PTCD3, PYCR3, PYHIN1, QARS1, RARS1, RBM39, RCN2, RELA, RIOK2, RPL10, RPL11, RPL12, RPL13, RPL14, RPL17, RPL18, RPL18A, RPL19, RPL21, RPL22, RPL23, RPL23A,
RPL24, RPL26, RPL26L1, RPL27, RPL27A, RPL28, RPL29, RPL3, RPL31, RPL32, RPL34, RPL35, RPL36A, RPL36AL, RPL37A, RPL38, RPL4, RPL5, RPL8, RPL9, RPLP0, RPLP1, RPLP2, RPRD1A, RPS10,
RPS11, RPS12, RPS13, RPS14, RPS15A, RPS16, RPS19, RPS2, RPS20, RPS23, RPS24, RPS26, RPS27, RPS27A, RPS28, RPS29, RPS3, RPS3A, RPS4X, RPS5, RPS6, RPS7, RPS8, RSL1D1, SERBP1,
SF3B2, SFPQ, SLC25A3, SLC25A5, SLC25A6, SMAD3, SNRNP200, SNRPD2, SRP14, SRP9, STAU1, SUB1, SUMO1, SYK, SYNCRIP, TCP1, TFAM, TFG, TIMM50, TOP1, TP53, TRIM28, TSR1, TUBA1C, TUBB4B,
TUFM, TXNL4B, UBA52, USP9X, VIM, VPS16, VPS26A, VPS29, VPS35, WDR82, XPO1, YBX1
